# MLN8054

Organism: Homo sapiens
Source: DSigDB
Evidence: kinase inhibitor profiling, LINCS panel

Targets (41):
- DDR2 (discoidin domain receptor tyrosine kinase 2): 3.6% of control activity at 10uM
- IRAK3 (interleukin 1 receptor associated kinase 3): 15.0% of control activity at 10uM
- TEK (TEK receptor tyrosine kinase): 3.0% of control activity at 10uM
- EPHA3 (EPH receptor A3): 15.0% of control activity at 10uM
- EPHA4 (EPH receptor A4): 11.0% of control activity at 10uM
- STK17A (serine/threonine kinase 17a): 1.9% of control activity at 10uM
- HCK (HCK proto-oncogene, Src family tyrosine kinase): 3.2% of control activity at 10uM
- PIK3CA (phosphatidylinositol-4,5-bisphosphate 3-kinase catalytic subunit alpha): 14.0% of control activity at 10uM
- AURKB (aurora kinase B): 0.3% of control activity at 10uM
- EPHA5 (EPH receptor A5): 1.5% of control activity at 10uM
- FGFR2 (fibroblast growth factor receptor 2): 7.7% of control activity at 10uM
- FGFR1 (fibroblast growth factor receptor 1): 14.0% of control activity at 10uM
- CSK (C-terminal Src kinase): 15.0% of control activity at 10uM
- FLT1 (fms related receptor tyrosine kinase 1): 12.0% of control activity at 10uM
- YES1 (YES proto-oncogene 1, Src family tyrosine kinase): 3.9% of control activity at 10uM
- EPHA6 (EPH receptor A6): 14.0% of control activity at 10uM
- TIE1 (tyrosine kinase with immunoglobulin like and EGF like domains 1): 14.0% of control activity at 10uM
- FGFR3 (fibroblast growth factor receptor 3): 12.0% of control activity at 10uM; 9.0% of control activity at 10uM
- SIK1 (salt inducible kinase 1): 5.7% of control activity at 10uM
- CLK3 (CDC like kinase 3): 14.0% of control activity at 10uM
- AXL (AXL receptor tyrosine kinase): 4.4% of control activity at 10uM
- AURKA (aurora kinase A): 0.5% of control activity at 10uM
- ABL1 (ABL proto-oncogene 1, non-receptor tyrosine kinase): 8.2% of control activity at 10uM; 11.0% of control activity at 10uM; 8.8% of control activity at 10uM; 13.0% of control activity at 10uM
- BLK (BLK proto-oncogene, Src family tyrosine kinase): 0.7% of control activity at 10uM
- DDR1 (discoidin domain receptor tyrosine kinase 1): 1.2% of control activity at 10uM
- CLK2 (CDC like kinase 2): 7.4% of control activity at 10uM
- MERTK (MER proto-oncogene, tyrosine kinase): 3.0% of control activity at 10uM
- SRC (SRC proto-oncogene, non-receptor tyrosine kinase): 2.6% of control activity at 10uM
- TEC (tec protein tyrosine kinase): 2.0% of control activity at 10uM
- EPHA7 (EPH receptor A7): 8.8% of control activity at 10uM
- CSNK2A2 (casein kinase 2 alpha 2): 3.4% of control activity at 10uM
- EPHA1 (EPH receptor A1): 15.0% of control activity at 10uM
- STK17B (serine/threonine kinase 17b): 8.6% of control activity at 10uM
- FGR (FGR proto-oncogene, Src family tyrosine kinase): 7.6% of control activity at 10uM
- EPHB1 (EPH receptor B1): 2.2% of control activity at 10uM
- EPHA2 (EPH receptor A2): 4.9% of control activity at 10uM
- LCK (LCK proto-oncogene, Src family tyrosine kinase): 1.6% of control activity at 10uM
- EPHB4 (EPH receptor B4): 11.0% of control activity at 10uM
- PLK4 (polo like kinase 4): 14.0% of control activity at 10uM
- HIPK1 (homeodomain interacting protein kinase 1): 14.0% of control activity at 10uM
- STK10 (serine/threonine kinase 10): 6.7% of control activity at 10uM
